Organism: Drosophila melanogaster
Source: Alliance of Genome Resources disease annotations
Evidence codes: IEA electronic annotation

Associated genes (1):
- Hml (Hemolectin): implicated via orthology, IEA based on MUC5B (Hsa)

Disease: interstitial lung disease 2
An interstitial lung disease pulmonary fibrosis that is characterized by scarring of the lung and that has material basis in heterozygous mutation in the SFTPA2 gene on chromosome 10q22.
Identifier: DOID:0060971
Synonyms: ILD2
Parent terms: is a autosomal dominant disease; is a interstitial lung disease
